# gga-miR-1707

Organism: Gallus gallus
Source: miRDB v6.0
Method: targets predicted by MirTarget, scored from 50 to 100; a score above 80 is most likely real

Predicted targets, score 80 to 90 (3):
- MIA2 (MIA SH3 domain ER export factor 2)
- SYT2 (synaptotagmin 2)
- WAC (WW domain containing adaptor with coiled-coil)

Transcript models since retired from RefSeq, score 80 or more (1):
- XM_015282080
